Organism: Macaca mulatta
Source: Gene Ontology annotations
Aspect: biological process
Evidence codes: IEA electronic annotation

Genes annotated directly: involved in, IEA (4):
NOTCH1, TRAF3IP2, PHB1, STAT3

Further genes annotated to more specific terms (7):
- BATF (basic leucine zipper ATF-like transcription factor)
- ENTPD7 (ectonucleoside triphosphate diphosphohydrolase 7)
- IL6 (interleukin 6)
- IRF4 (interferon regulatory factor 4)
- NXPE3 (neurexophilin and PC-esterase domain family member 3)
- RORA (RAR related orphan receptor A)
- SLAMF6 (SLAM family member 6)

GO term: T-helper 17 type immune response
An immune response which is associated with resistance to intracellular bacteria with a key role in inflammation and tissue injury. This immune response is associated with pathological autoimmune conditions such as multiple sclerosis, arthritis and psoriasis which is typically orchestrated by the production of particular cytokines by T-helper 17 cells, most notably interleukin-17, IL-21 and IL-22.
Identifier: GO:0072538
Synonyms: Th17 immune response
Parent terms: is a adaptive immune response based on somatic recombination of immune receptors built from immunoglobulin superfamily domains
Child terms with annotated genes: T-helper 17 cell differentiation (7)
